Organism: Homo sapiens
Source: Harmonizome
Statements describing functions of genes distilled from biomedical publications

## xanthoastrocytomas
Genes: BRAF, CD34

## sits
Genes: ABI1, ABL1

## tfp
A short filamentous structure on the surface of a bacterial cell distinguished from other pili by post-translational N-methylation of the pilin monomers. (Gene Ontology, GO_0044096)
Genes: HADHA, HADHB

## parvg
parvin, gamma. Members of the parvin family, including PARVG, are actin-binding proteins associated with focal contacts.[supplied by OMIM, Aug 2004] (NCBI Entrez Gene Database, 64098)
Genes: PARVG, SMARCB1

## kcns1
Genes: BMP2, KCNS1

## indigo
Genes: CDC25B, CYP2A6, EGF, EGFR

## lrrc32
leucine rich repeat containing 32. This gene encodes a type I membrane protein which contains 20 leucine-rich repeats. Alterations in the chromosomal region 11q13-11q14 are involved in several pathologies. [provided by RefSeq, Jul 2008] (NCBI Entrez Gene Database, 2615)
Genes: EMSY, LRRC32

## monoubiquitylate
Genes: CUL4A, DDB1, TP73

## thsd4
thrombospondin, type I, domain containing 4.  (NCBI Entrez Gene Database, 79875)
Genes: AGER, GSTCD, HTR4, THSD4, TNS1

## sod2ala
Genes: SOD2, SOD3

## dia3
Genes: DIAPH1, DIAPH2, DIAPH3

## pyk2rac1nox1
Genes: EDNRB, NOX1

## med28
mediator complex subunit 28.  (NCBI Entrez Gene Database, 80306)
Genes: MAP2K1, MED28

## edil3
EGF-like repeats and discoidin I-like domains 3. The protein encoded by this gene is an integrin ligand. It plays an important role in mediating angiogenesis and may be important in vessel wall remodeling and development. It also influences endothelial cell behavior. [provided by RefSeq, Jul 2008] (NCBI Entrez Gene Database, 10085)
Genes: EDIL3, SHH

## vezatin
Genes: IL21R, VEZT

## guanylin
Increases the activity of guanylate cyclase. (Gene Ontology, GO_0030250)
Genes: GUCA2A, UTS2R

## chickens
Genes: AHCYL1, IGF1, SERPINB11

## mettl3
methyltransferase like 3. This gene encodes the 70 kDa subunit of MT-A which is part of N6-adenosine-methyltransferase. This enzyme is involved in the posttranscriptional methylation of internal adenosine residues in eukaryotic mRNAs, forming N6-methyladenosine. [provided by RefSeq, Jul 2008] (NCBI Entrez Gene Database, 56339)
Genes: METTL14, METTL3, WTAP

## melittinmediated
Genes: CHUK, MAP3K7, MAPK14, MAPK8, TNFSF10

## snu1041
cell line derived from upper_aerodigestive_tract (Cancer Cell Line Encyclopedia)
Genes: STAT3, VEGFA

## kdm4b
lysine (K)-specific demethylase 4B.  (NCBI Entrez Gene Database, 23030)
Genes: HSP90AA1, KDM4B, KDM6B

## map4k1
mitogen-activated protein kinase kinase kinase kinase 1.  (NCBI Entrez Gene Database, 11184)
Genes: JUN, MAP4K1, MIR96, MYC, PDCD4

## xor
Genes: HIF1A, PPARG, XDH

## pp1gammaki67
Genes: MKI67, PPP1CC

## tspan14
tetraspanin 14.  (NCBI Entrez Gene Database, 81619)
Genes: PHF20, SLC2A13, TSPAN14

## tfbearing
Genes: F3, VEGFA

## hnf1ac12orf43
Genes: HNF1A, MRAS

## dusp22
dual specificity phosphatase 22.  (NCBI Entrez Gene Database, 56940)
Genes: DUSP22, MIR29A

## xp222
Genes: CDKN1A, POLD3, SHROOM2

## ebc
Genes: CYP2D6, ERBB2, MIR21, MIR486-1, MMP9


Collection: GeneRIF Biological Term Annotations
